# Reiter syndrome

Organism: Homo sapiens
Source: Enrichr library Rare Diseases GeneRIF ARCHS4 Predictions
Set type: genes associated with a disease
Resource: https://www.ncbi.nlm.nih.gov/gene/about-generif

Genes (200):
PPP1R18, CYTH4, HLA-A, ADGRE5, EHD1, RELB, ADGRE2, SLC43A2, LRP10, CHST15, VASP, RNF19B, HCLS1, PFKFB3, NFAM1, NCF1B, CSF1R, CD68, CD163, FCGRT, MYD88, PLEKHO1, CD53, LRRC25, TLR4,
STAB1, EHBP1L1, DHX58, GMIP, ZC3H12A, MOB3C, IL17RA, STK40, MYO1F, UNC93B1, CLEC4E, LILRA6, APOBR, GPR84, OSCAR, MAPKAPK2, TYROBP, AOAH, ACSL1, ADAM8, PIK3AP1, CASP5, AMPD3, SLAMF7, PPM1M,
HCK, C5AR1, FGR, NCF1, PTAFR, IFI30, WAS, C1QC, LCP1, ARRB2, TYMP, LAPTM5, GRN, RIN3, LSP1, IL10RA, PARP12, GPSM3, TGFB1, TMBIM1, TLR8, CXCL16, TAP1, AQP9, SLC15A3,
MPEG1, TNIP1, FMNL1, CSF2RB, SBNO2, RPS6KA1, NADK, LILRB5, PLAUR, SMAP2, TNFRSF1A, LILRB2, SIGLEC1, TRAF1, HK3, PARP10, NCF1C, LITAF, THEMIS2, NCF2, PRKCD, MX2, GRAMD1A, NCF4, TBXAS1,
PSAP, STAT6, BCL3, NFKB1, ARHGAP30, MSC, SIGLEC9, ALOX5, ADA2, LCP2, CCRL2, LAMP1, CREG1, CD4, LACTB, FCER1G, IRF5, CYTH1, SPHK1, TOM1, ITGAX, AP5B1, CEBPB, SRC, PIK3R5,
ELL, ELF4, SLC2A6, VAV1, CD14, NFKBIE, OASL, LYN, NPL, TRIM25, SIRPA, OGFR, STXBP2, PLBD1, CCR1, RASSF5, LILRB1, METRNL, MMP19, PLEKHO2, ADORA2A, EFHD2, STX11, GNAI2, DRAM1,
NOD2, NFKB2, ITGAM, SH3BP1, SPI1, MAP2K3, VSIR, LILRB3, PILRA, CTSB, NINJ1, HELZ2, TMEM127, RHOG, ARHGAP27, IRF1, MVP, RAB7B, TLR2, CTSZ, ICAM1, CCR5, CTSS, SQOR, IL6R,
EMILIN2, PLCB2, CD274, IFNGR2, FTL, TCIRG1, C3AR1, CYBB, SECTM1, TNFAIP2, MAN2B1, HLA-B, ARAP1, TICAM1, SOCS3, C1QA, TNFRSF1B, MYO9B, CYBA, HLA-E, TNFRSF14, MGAT1, LILRB4, GBP2, LGALS9
